Organism: Drosophila melanogaster
Source: Gene Ontology annotations
Aspect: biological process
Evidence codes: IBA biological aspect of ancestor; IDA direct assay; IMP mutant phenotype

Genes annotated directly (3):
- CG13920 (uncharacterized protein): involved in, IBA
- hh (hedgehog): involved in, IDA (has input smo) PMID:19088085
- O-fut1 (O-fucosyltransferase 1): involved in, IMP (has regulation target N) PMID:15692013

GO term: positive regulation of protein localization to cell surface
Any process that activates or increases the frequency, rate or extent of protein localization to the cell surface.
Identifier: GO:2000010
Synonyms: positive regulation of protein localisation at cell surface; positive regulation of protein localization at cell surface
Parent terms: is a positive regulation of protein localization; is a regulation of protein localization to cell surface
Regulates: positively regulates protein localization to cell surface
